Gene list: MP:0002500 granulomatous inflammation
Species: Mus musculus
Database: Enrichr library MGI Mammalian Phenotype 2017
Set type: genes associated with a phenotype

Genes (22):
Il13, Bmp5, Ncf1, Il5, CTSV, Il4, Tnfrsf1a, Hr, Ccr1, Rgs16, Scd1, Il23a, Clec4d, Spp1, Il1rl1, Il4ra, Agpat2, Il21r, Cebpb, Oma1, Il9, Cybb
